Organism: Drosophila melanogaster
Source: Alliance of Genome Resources curated wild-type expression

Genes expressed here (1):
- fru (fruitless): (adult stage, in situ reporter) PMID:18786359; (adult stage, in situ reporter) PMID:24440391

Structure: adult fruitless aSP-i (male) neuron
Adult male fruitless neuron derived from the DALcl1 (AOTUv3) neuroblast (Ito et al., 2013; Yu et al., 2013). It has its cell body ventral to the anterior optic tubercle (AOTU) and it arborizes in a dorsal region of the AOTU in both hemispheres (Yu et al., 2010). It receives input from LC10a neurons in the AOTU (Nojima et al., 2021).
Identifier: FBbt:00110605
Synonyms: adult male fruitless AL5a neuron; adult male fruitless aSP11 neuron
Parent terms: is a adult fruitless aSP-i neuron; part of male organism
